Organism: Rattus norvegicus
Source: Rat Genome Database disease ontology annotations
Evidence codes: ISO sequence orthology

Genes annotated directly (1):
- Nars1 (asparaginyl-tRNA synthetase 1): ISO from OMIM; ISO from ClinVar PMID:25741868

Disease: Neurodevelopmental Disorder with Microcephaly, Impaired Language, and Gait Abnormalities
An autosomal recessive disorder characterized by global developmental delay apparent in infancy. Affected individuals have delayed walking with variable gait abnormalities, impaired intellectual development with poor or absent speech and language, and progressive microcephaly.
Identifier: DOID:9006331
Synonyms: NEDMILG; Neurodevelopmental disorder with microcephaly, impaired language, and gait abnormalities, autosomal recessive
Parent terms: is a microcephaly; is a Neurodevelopmental Disorders; is a Neurologic Gait Disorders; is a language disorder
